Organism: Caenorhabditis elegans
Source: WormBase development annotations

Genes expressed at this stage: WBPaper00040986 (94):
- nhr-79 (Nuclear hormone receptor family member nhr-79;Nuclear receptor domain-containing protein)
- moe-3 (CCCH-type zinc finger protein moe-3)
- eef-1A.1 (Elongation factor 1-alpha)
- sma-9 (Transcription factor sma-9)
- alr-1 (Homeobox ARX homolog alr-1)
- tps-2 (Alpha,alpha-trehalose-phosphate synthase;Trehalose-6-phosphate phosphatase C-terminal domain-containing protein)
- ceh-41 (Homeobox domain-containing protein)
- ceh-32 (Homeobox protein ceh-32)
- lin-39 (Homeobox protein lin-39)
- mep-1 (MOG interacting and ectopic P-granules protein 1)
- cdc-5L (Cell division cycle 5-like protein)
- nhr-23 (Nuclear hormone receptor family member nhr-23)
- sdz-38 (C2H2-type domain-containing protein)
- pgp-2 (ABC-type xenobiotic transporter)
- isw-1 (Chromatin-remodeling complex ATPase chain isw-1)
- hmg-1.2 (High mobility group protein 1.2)
- mab-5 (Homeobox protein mab-5)
- lir-2 (C2H2-type domain-containing protein)
- zip-8 (bZIP transcription factor 8)
- lgmn-1 (legumain)
- pbrm-1 (Bromo domain-containing protein;HMG box domain-containing protein)
- cnd-1 (Neurogenic differentiation factor 1)
- nhr-25 (Nuclear hormone receptor family member nhr-25)
- attf-2 (AT hook Transcription Factor family)
- ges-1 (Gut esterase 1)
- ceh-21 (Homeobox protein ceh-21)
- vab-7 (Homeobox protein vab-7)
- dhhc-10 (Palmitoyltransferase)
- lin-32 (Protein lin-32)
- elt-2 (Transcription factor elt-2)
- tlp-1 (Zinc finger protein tlp-1)
- myrf-2 (Myelin regulatory factor homolog 2, N-terminal)
- mir-57 (ncRNA)
- mnm-2 (Zinc finger protein mnm-2)
- pgp-3 (Multidrug resistance protein pgp-3)
- hlh-26 (Helix-loop-helix protein 26)
- tbx-11 (Putative T-box protein 11)
- lin-13 (Zinc finger protein lin-13)
- nfyb-1 (Nuclear transcription factor Y subunit nfyb-1)
- C50F7.5 (Basic proline-rich protein)
- pal-1 (Homeobox protein pal-1)
- hnd-1 (Hand transcription factor 1)
- sup-37 (C2H2-type domain-containing protein)
- attf-4 (AT hook-containing protein attf-4)
- lin-11 (Protein lin-11)
- nhr-67 (Nuclear hormone receptor family member nhr-67)
- lin-26 (Transcription factor lin-26)
- egl-5 (Homeobox protein egl-5)
- nhr-69 (Nuclear hormone receptor family member nhr-69)
- ceh-16 (Homeobox protein engrailed-like ceh-16)
- ceh-36 (Homeobox protein ceh-36)
- F16B12.6 (DUF7747 domain-containing protein)
- B0310.2 (C2H2-type domain-containing protein;Putative zinc finger protein B0310.2)
- F21D5.9 (C2H2-type domain-containing protein)
- tbx-8 (T-box transcription factor tbx-8)
- ama-1 (DNA-directed RNA polymerase II subunit RPB1)
- unc-130 (Forkhead box protein unc-130)
- nhr-49 (NR LBD domain-containing protein;Nuclear hormone receptor family member nhr-49)
- tbx-35 (T-box transcription factor tbx-35)
- pha-4 (Defective pharyngeal development protein 4)
- nob-1 (Homeobox protein nob-1)
- cep-1 (Transcription factor cep-1)
- mel-28 (Protein mel-28)
- glp-1 (glp-1/Notch intracellular domain)
- nhr-171 (Nuclear receptor domain-containing protein)
- dmd-4 (Doublesex- and mab-3-related transcription factor dmd-4)
- egl-27 (Egg-laying defective protein 27;GATA-type domain-containing protein)
- dsl-1 (Delta-like protein dsl-1)
- rad-54.L2 (Helicase ARIP4;Helicase ATP-binding domain-containing protein)
- sdz-28 (BTB domain-containing protein)
- die-1 (C2H2-type domain-containing protein)
- rbm-26 (C3H1-type domain-containing protein;RRM domain-containing protein)
- gadr-1 (pseudo)
- C25D7.10 (TPT domain-containing protein)
- fkh-4 (Forkhead box protein fkh-4)
- madf-10 (MADF domain-containing protein)
- ceh-43 (Homeobox domain-containing protein;Homeobox protein ceh-43)
- swsn-7 (ARID domain-containing protein;SWI/SNF chromatin remodeling complex subunit swsn-7)
- elt-6 (Transcription factor elt-6)
- dpy-31 (Zinc metalloproteinase dpy-31)
- T22C8.3 (C2H2-type domain-containing protein)
- dpl-1 (Transcription factor dpl-1)
- hlh-1 (Myoblast determination protein 1 homolog)
- zip-9 (BZIP domain-containing protein)
- elt-1 (GATA-type domain-containing protein;Transcription factor elt-1)
- nhr-68 (NR LBD domain-containing protein;Nuclear hormone receptor family member nhr-68)
- lin-1 (ETS domain-containing protein)
- eor-1 (C2H2-type domain-containing protein;Zinc finger protein)
- saeg-2 (Suppressor of activated egl-4 protein 2)
- pros-1 (Homeobox protein prospero homolog 1)
- lsy-27 (Zinc finger protein lsy-27)
- hlh-16 (BHLH domain-containing protein)
- tbx-9 (T-box transcription factor tbx-9)
- R144.3 (C2H2-type domain-containing protein)

Life stage: 241 min post first-cleavage Ce
The time period encompassing the 241st minute post first cleavage at 20 Centigrade with respect to Sulston's lineage tree.
Identifier: WBls:0000352
Parent terms: is a occurrent; is a C. elegans life stage occurring during gastrulation; part of gastrulating embryo Ce
